# developmental and epileptic encephalopathy 107

Organism: Homo sapiens
Source: GenCC gene-disease validity submissions

Genes (1):
- NAPB (NSF attachment protein beta): strong (autosomal recessive, Labcorp Genetics (formerly Invitae)) PMID:26235277 PMID:28097321; definitive (autosomal recessive, G2P) PMID:26235277 PMID:28097321; strong (autosomal recessive, PanelApp Australia) PMID:26235277 PMID:28097321

Identifier: MONDO:0031055
